Transcription factor: SP140 (SP140 nuclear body protein)
Species: Homo sapiens
Database: ChEA3 tissue library, heart
Content: genes co-expressed with the factor in samples of this tissue

Co-expressed genes (300):
SMIM26 FXYD6-FXYD2 LILRA1 AL365273.1 CCDC197 CD96 DIRC3 PLB1 LIAT1 ANG MRPL46 SERHL2 RP11-23J9.7 SLC22A4 PGPEP1L ABCB1 ADAP2 TMEM139 KIZ SEC16B LILRA5 APIP AK1 ZNF23 C14orf93
CWC15 P2RX7 TMEM62 PCBP2 ZNF512 NEURL4 HSFY2 FAM25A UGT1A6 PPP1R2P1 SAA2-SAA4 KRT13 CTD-2285G11.1 XX-FW81066F1.2 YTHDF3 OR5BK1P RP11-343C2.9 PDE4DIPP4 CCDC179 XXBAC-BPG181B23.6 FAM238A RP11-1036E20.7 CTD-2547E10.6 RP11-407P15.1 ACSM4
HCG22 RNF186 RNASE3 PINK1 LGALS17A MT1DP FAM25BP SRD5A2 AC016582.2 AP005242.1 RP11-262H14.11 PKD1L3 DEFB109B SIGLEC22P RP11-506K19.1 RP11-403I13.9 OR6U2P RP11-84A14.6 DEFB109D RPS21P4 SPTLC1P1 AC144568.4 GJA9 SNX18P26 RPL23AP34
RP11-403I13.4 CH17-385C13.2 RP11-343C2.7 RP11-15B24.3 GOLGA8M CYP4F2 CCDC196 RP11-382B18.5 RP11-213G2.1 BP-2171C21.2 CTD-2313N18.7 TMEM61 OR2A1 C4BPA BMS1P3 C3orf85 KRT6C NUP210P3 HMGB1P35 AKR1C8 SAA4 LRCOL1 MUC22 RP11-69H7.2 RP11-885B4.2
IGKJ2 ULK4P2 AC010642.2 RP11-475I24.9 KRT6A F11 BMS1P21 ALDH3B2 INHCAP RP5-937E21.8 OR52H2P SMIM2 RP11-204M4.2 TAT RP11-403P17.5 RP11-346J10.2 PFN1P3 PRSS51 LY6D RP11-274B21.13 CYP4A26P OR8T1P MUC5B TMEM238L RP4-614O4.11
RP3-465N24.5 AC018804.6 FAM91A3P CTC-295J13.3 DMBT1 ERICH6 RBBP4P2 SPDYE18 ZNF705A DRC11L ESRRAP2 RP3-511B24.5 HCG27 DPYS HNRNPCP2 RP11-73B2.6 IL36RN KRT4 HNRNPCP3 AC090958.5 PPP1R42 ACSM5P1 PGBD4P3 TRDC AC005779.2
HNRNPA1P7 GLUD1P2 PARP4P3 RP11-1221G12.2 RP11-23J9.6 MIPEPP3 RP3-391O22.3 FAM187B2P PRYP3 AC007389.1 RAB44 SFTA3 GPR79P RP11-369J21.13 FAM3D ACOT6 RP11-392E22.5 SCEL CDIPTOSP SLC25A24P1 RP11-131M6.1 KRTAP5-2 TEX12 EEF1DP2 NUPR2
MGAM2 RP11-402G3.5 DPPA2P4 RP3-369A17.2 KRT78 AC000095.12 KRT6B AGAP10P TP53TG3 HMGN2P27 AP002884.2 RNASE2 CALHM6 AC018735.1 DEFB109A MRPL35P3 HLA-J PFN1P4 CTD-2207L17.1 SUGT1P1 RP11-495P10.10 RP11-690I21.3 PPP1R2P10 CEP164P1 CCDC192
CH17-478G19.2 PDZK1P1 AC009120.3 ENPP7P4 TPBGL CDR1 H2BP1 RP11-55J15.2 OR2A4 SCGB1A1 RP11-211N8.3 PFN1P6 UGT2B10 RPL23AP87 ANKRD20A11P TRGV2 GS1-259H13.13 ST3GAL1P1 AGAP13P RP11-100G15.12 RP11-17M15.2 ANTXRL TEX21P GCSHP3 AC004381.8
TRIM26BP TRGV1 RP11-508N22.9 AC130709.1 SMURF2P1 ACMSD RP11-141C7.5 OFD1P6Y KRT5 ULK4P1 RP11-50E11.2 TP53TG3D OR4N2 SEPTIN14P19 WEE2 AC027682.1 RP11-119D9.4 SLC6A12 RP11-353N4.5 AQP2 BMS1P7 MEI4 ATP13A5 RP11-123K3.4 ZNF839P1
BMS1P22 RP13-33H18.1 OR7E126P TMED6 RP11-553K23.2 ENO4 FAM91A1 NR2E3 ERLEC1P1 CD48 RP4-803A2.2 ANKRD18DP LINC00674 CYP2G1P H3P4 RBM8B RPSAP41 AC010731.4 RP11-323I15.3 RP11-613H2.1 ZP3RP SPINK7 PLGLB2 AC138028.1 REG3G
HCAR2 AC010547.9 PTP4A1P6 RP11-6L6.2 AC131097.4 RP3-401D24.1 CFAP99 RP11-145E5.5 CT62 FTCDNL1 C1QTNF9B TRGV5 OR52V1P ST13P15 RP11-551L14.8 NPM1P23 LRRC37A11P OR6C68 MS4A15 UGT2B7 AC243587.1 HMGN2P5 SAA2 LRTM3 PRSS21
